# Epr

Organism: Caenorhabditis elegans
Source: WormBase anatomy annotations

embryonic cell

Genes expressed here (17):
- B0228.7 (S-methyl-5'-thioadenosine phosphorylase): uncertain, WBPaper00002318
- ceh-13 (Homeobox protein ceh-13): WBPaper00002941; WBPaper00003508
- elt-2 (Transcription factor elt-2): WBPaper00003129
- F22B7.9 (uncharacterized protein): WBPaper00002318
- F53H8.3 (Major facilitator superfamily (MFS) profile domain-containing protein): WBPaper00005281
- gsr-1 (Glutathione reductase, mitochondrial): WBPaper00049591
- hcp-3 (Histone H3-like centromeric protein hcp-3): uncertain, WBPaper00005281
- hlh-2 (Helix-loop-helix protein hlh-2): WBPaper00002826
- med-1 (GATA-type domain-containing protein): WBPaper00004636
- nhr-79 (Nuclear hormone receptor family member nhr-79;Nuclear receptor domain-containing protein): WBPaper00005281
- pha-4 (Defective pharyngeal development protein 4): WBPaper00040986; WBPaper00003134
- rsks-1 (Ribosomal protein S6 kinase beta): WBPaper00005281
- smp-1 (Sema domain-containing protein;Semaphorin-1A): WBPaper00005258
- srh-2 (G protein-coupled receptor;Serpentine Receptor, class H): uncertain, WBPaper00002197
- tbx-8 (T-box transcription factor tbx-8): WBPaper00024194
- tbx-9 (T-box transcription factor tbx-9): WBPaper00024194
- unc-32 (V-type proton ATPase 116 kDa subunit a 1): WBPaper00002318

Genes expressed here: WBPaper00040986 (23):
- attf-2 (AT hook Transcription Factor family)
- B0310.2 (C2H2-type domain-containing protein;Putative zinc finger protein B0310.2)
- die-1 (C2H2-type domain-containing protein)
- dve-1 (Homeobox protein dve-1)
- egl-27 (Egg-laying defective protein 27;GATA-type domain-containing protein)
- elt-7 (Transcription factor elt-7)
- end-3 (GATA-type domain-containing protein)
- F16B12.6 (DUF7747 domain-containing protein)
- F38C2.7 (C3H1-type domain-containing protein)
- hmg-11 (HMG)
- hsp-3 (Heat shock 70 kDa protein C)
- lin-13 (Zinc finger protein lin-13)
- mep-1 (MOG interacting and ectopic P-granules protein 1)
- mml-1 (BHLH domain-containing protein;Protein WBSCR14 homolog)
- nhr-57 (Nuclear hormone receptor family member nhr-57)
- nhr-69 (Nuclear hormone receptor family member nhr-69)
- pgp-2 (ABC-type xenobiotic transporter)
- sdc-2 (Sex determination and dosage compensation protein sdc-2)
- sea-1 (T-box transcription factor 18)
- skr-8 (Skp1-related protein)
- tbx-11 (Putative T-box protein 11)
- tps-2 (Alpha,alpha-trehalose-phosphate synthase;Trehalose-6-phosphate phosphatase C-terminal domain-containing protein)
- ZK185.1 (C2H2-type domain-containing protein;Coiled-coil domain-containing protein 52)

Identifier: WBbt:0006547
Parent terms: is a E lineage cell; is a embryonic cell
